Gene set: Cystiniuria
Species: Homo sapiens
Database: Harmonizome dataset DisGeNET Gene-Disease Associations
Link: https://www.disgenet.org/browser/0/1/0/C1857388
Set type: disease
Association: gene-disease associations curated from genetic association studies
Measurement: genetic association by data aggregation from genome-wide association and other genetic association studies

Genes (22):
AGXT, CAMKMT, CCL21, CYCS, DDX39A, DDX39B, HLCS, HNF1A, KAT8, PAH, PBX1, PPM1B, PREPL, RPL3, SLC1A5, SLC3A1, SLC3A2, SLC7A10, SLC7A13, SLC7A7, SLC7A9, TRIP4
